# PMC7668098-pnas.2011884117.sd16.xlsx-GABA Conc Ch-down GREs Genes-Genename

Organism: Homo sapiens
Source: Enrichr library Rummagene signatures
Set type: gene sets mined from supplementary tables of open-access papers
Resource: https://rummagene.com/

Labelled down (61):
- RIN3 (Ras and Rab interactor 3)
- DUT (deoxyuridine triphosphatase)
- AKR1C1 (aldo-keto reductase family 1 member C1)
- NEDD4 (NEDD4 E3 ubiquitin protein ligase)
- FAH (fumarylacetoacetate hydrolase)
- GNG5B (G protein subunit gamma 5B)
- CRYBG3 (crystallin beta-gamma domain containing 3)
- GRIK1 (glutamate ionotropic receptor kainate type subunit 1)
- GSTM1 (glutathione S-transferase mu 1)
- WFDC2 (WAP four-disulfide core domain 2)
- ADAMTSL1 (ADAMTS like 1)
- CDH9 (cadherin 9)
- SLC35F4 (solute carrier family 35 member F4)
- ADRA1B (adrenoceptor alpha 1B)
- TYW2 (tRNA wybutosine-synthesizing protein 2)
- KLHL41 (kelch like family member 41)
- FREM2 (FRAS1 related extracellular matrix 2)
- EPB41L4A (erythrocyte membrane protein band 4.1 like 4A)
- HCN4 (hyperpolarization activated cyclic nucleotide gated potassium channel 4)
- AKR1C3 (aldo-keto reductase family 1 member C3)
- ADAMTS15 (ADAM metallopeptidase with thrombospondin type 1 motif 15)
- AKR1C4 (aldo-keto reductase family 1 member C4)
- UNC13B (unc-13 homolog B)
- CLMP (CXADR like cell adhesion molecule)
- ZFP36L1 (ZFP36 like 1 zinc finger CCCH-type)
- PDE8A (phosphodiesterase 8A)
- AKR1E2 (aldo-keto reductase family 1 member E2)
- KIF6 (kinesin family member 6)
- KCNMB2 (potassium calcium-activated channel subfamily M regulatory beta subunit 2)
- AASDH (aminoadipate-semialdehyde dehydrogenase)
- F2RL2 (coagulation factor II thrombin receptor like 2)
- AGBL1 (AGBL carboxypeptidase 1)
- MREG (melanoregulin)
- DNAJC10 (DnaJ heat shock protein family (Hsp40) member C10)
- CKMT1B (creatine kinase, mitochondrial 1B)
- XYLB (xylulokinase)
- MTHFD2L (methylenetetrahydrofolate dehydrogenase (NADP+ dependent) 2 like)
- C5AR1 (complement C5a receptor 1)
- KLHL1 (kelch like family member 1)
- FGD3 (FYVE, RhoGEF and PH domain containing 3)
- CKMT1A (creatine kinase, mitochondrial 1A)
- EPHB1 (EPH receptor B1)
- ATG10 (autophagy related 10)
- GSTM5 (glutathione S-transferase mu 5)
- CDKAL1 (CDKAL1 threonylcarbamoyladenosine tRNA methylthiotransferase)
- VSTM5 (V-set and transmembrane domain containing 5)
- GEM (GTP binding protein overexpressed in skeletal muscle)
- TTN (titin)
- VIP (vasoactive intestinal peptide)
- CTSC (cathepsin C)
- DPH6 (diphthamine biosynthesis 6)
- AKR1C2 (aldo-keto reductase family 1 member C2)
- TSPAN11 (tetraspanin 11)
- ZFAND4 (zinc finger AN1-type containing 4)
- ACOT11 (acyl-CoA thioesterase 11)
- LRRIQ3 (leucine rich repeats and IQ motif containing 3)
- HLX (H2.0 like homeobox)
- GATAD1 (GATA zinc finger domain containing 1)
- ALDH1A2 (aldehyde dehydrogenase 1 family member A2)
- GNG5 (G protein subunit gamma 5)
- FAR2 (fatty acyl-CoA reductase 2)

Study: PMC7668098
